Organism: Homo sapiens
Source: miEAA, GO Annotations indirect mature

microRNAs (74):
- hsa-miR-374b-5p
- hsa-miR-548ar-3p
- hsa-miR-3925-5p
- hsa-miR-541-5p
- hsa-miR-4496
- hsa-miR-4725-3p
- hsa-miR-497-5p
- hsa-miR-92b-3p
- hsa-miR-363-3p
- hsa-miR-103a-3p
- hsa-miR-25-3p
- hsa-miR-1277-5p
- hsa-miR-4262
- hsa-miR-218-5p
- hsa-miR-577
- hsa-miR-3125
- hsa-miR-6783-5p
- hsa-miR-4784
- hsa-miR-548a-3p
- hsa-miR-548c-3p
- hsa-miR-6830-5p
- hsa-miR-375-3p
- hsa-miR-320a-3p
- hsa-miR-5681a
- hsa-miR-15b-5p
- hsa-miR-4271
- hsa-miR-3150b-3p
- hsa-miR-6864-3p
- hsa-miR-505-5p
- hsa-miR-367-3p
- hsa-miR-181c-5p
- hsa-miR-181a-5p
- hsa-miR-548e-3p
- hsa-miR-5692b
- hsa-miR-195-5p
- hsa-miR-561-5p
- hsa-miR-433-3p
- hsa-miR-548f-3p
- hsa-miR-5011-5p
- hsa-miR-106a-3p
- hsa-miR-151b
- hsa-miR-513c-3p
- hsa-miR-6835-3p
- hsa-miR-6077
- hsa-miR-181b-5p
- hsa-miR-410-3p
- hsa-miR-6838-5p
- hsa-miR-374a-5p
- hsa-miR-32-5p
- hsa-miR-3916
- hsa-miR-33a-3p
- hsa-miR-6859-5p
- hsa-miR-92a-3p
- hsa-miR-15a-5p
- hsa-miR-548az-3p
- hsa-miR-889-3p
- hsa-miR-3672
- hsa-miR-151a-5p
- hsa-miR-369-3p
- hsa-miR-5582-3p
- hsa-miR-4261
- hsa-miR-873-3p
- hsa-miR-16-5p
- hsa-miR-424-5p
- hsa-miR-543
- hsa-miR-451b
- hsa-miR-137-3p
- hsa-miR-6780b-5p
- hsa-miR-4282
- hsa-miR-513a-3p
- hsa-miR-3606-3p
- hsa-miR-5692c
- hsa-miR-1250-3p
- hsa-miR-181d-5p

microRNA set: macrolide binding (GO:0005527)
